ZDHHC8BP (Homo sapiens): relations recorded in MSigDB transcription factor motif sets

ZDHHC8BP has its expression controlled by LEF1.